# multiple mitochondrial dysfunctions syndrome 3

Organism: Xenopus laevis
Source: Alliance of Genome Resources disease annotations
Evidence codes: IEA electronic annotation

A multiple mitochondrial dysfunctions syndrome that is characterized by loss of previously acquired developmental milestones in the first months or years of life, and has material basis in autosomal recessive inheritance of homozygous mutation in the iron-sulfur cluster assembly factor IBA57 gene on chromosome 1q42.

Associated genes (1):
- iba57.S (IBA57, iron-sulfur cluster assembly S homeolog): implicated via orthology, IEA based on IBA57 (Hsa)

Identifier: DOID:0080135
Synonyms: IBA57 deficiency; MMDS3
Parent terms: is a autosomal recessive disease; is a multiple mitochondrial dysfunctions syndrome
